Set: cystolithiasis
Species: Mus musculus (genes given as human orthologs)
Database: Harmonizome dataset IMPC Knockout Mouse Phenotypes
Description: caliculi, or a solid concretion or crystal aggregation, found in the urinary bladder; often embedded in a glycoprotein matrix which may also contain some nonglycoproteins when associated with infection (Mammalian Phenotype Ontology, MP_0011625)
Set type: phenotype
Association: gene-phenotype associations from phenotyping studies of knockout mice
Measurement: association by various assays depending on phenotype

Genes (10):
ARIH2, CASKIN1, CWC22, DENND2C, HFE, MEIS3P2, PLPPR5, PROSER2, SF3B4, SLC3A1
